Dursun Syndrome
Homo sapiens, Rat Genome Database disease ontology annotations

Identifier: DOID:9003802
Synonyms: pulmonary arterial hypertension, leukopenia, and atrial septal defect
Parent terms: is a severe congenital neutropenia 4; is a atrial heart septal defect; is a syndrome; is a pulmonary hypertension
Evidence codes: IAGP association of genotype and phenotype

Genes annotated directly (1):
- G6PC3 (glucose-6-phosphatase catalytic subunit 3): IAGP from ClinVar; IAGP from ClinVar PMID:24033266; IAGP from ClinVar PMID:25741868; 1 more
